Organism: Homo sapiens
Source: Enrichr library BioPlex 2017
Set type: proteins that physically interact with the named protein or belong to its complex
Resource: http://bioplex.hms.harvard.edu/

Genes (26):
- SLAMF1 (signaling lymphocytic activation molecule family member 1)
- DEFA1 (defensin alpha 1)
- TCTN2 (tectonic family member 2)
- PTPRK (protein tyrosine phosphatase receptor type K)
- TNF (tumor necrosis factor)
- NUFIP1 (nuclear FMR1 interacting protein 1)
- MPPE1 (metallophosphoesterase 1)
- SUSD4 (sushi domain containing 4)
- INSL5 (insulin like 5)
- ADAM21 (ADAM metallopeptidase domain 21)
- KIR3DL2 (killer cell immunoglobulin like receptor, three Ig domains and long cytoplasmic tail 2)
- GPHA2 (glycoprotein hormone subunit alpha 2)
- ST8SIA4 (ST8 alpha-N-acetyl-neuraminide alpha-2,8-sialyltransferase 4)
- TAFA4 (TAFA chemokine like family member 4)
- OS9 (OS9 endoplasmic reticulum lectin)
- GALNT6 (polypeptide N-acetylgalactosaminyltransferase 6)
- CDC50B (cell division cycle 50 P4-ATPase accessory subunit B)
- ADAM32 (ADAM metallopeptidase domain 32)
- SCGB1D1 (secretoglobin family 1D member 1)
- TAFAZZIN (tafazzin, phospholipid-lysophospholipid transacylase)
- CD1E (CD1e molecule)
- SPINK4 (serine peptidase inhibitor Kazal type 4)
- DEFA5 (defensin alpha 5)
- LACRT (lacritin)
- CCL22 (C-C motif chemokine ligand 22)
- ADAM30 (ADAM metallopeptidase domain 30)

Gene list: PLXNA2
